# Agammaglobulinemia

Organism: Homo sapiens
Source: Enrichr library GeDiPNet 2023
Set type: genes associated with a disease
Resource: http://gedipnet.bicnirrh.res.in/

Genes (22):
- BLNK (B cell linker)
- BTK (Bruton tyrosine kinase)
- CD19 (CD19 molecule)
- CD79A (CD79a molecule)
- CD79B (CD79b molecule)
- CDCA7 (cell division cycle associated 7)
- CIITA (class II major histocompatibility complex transactivator)
- HELLS (helicase, lymphoid specific)
- IGHM (immunoglobulin heavy constant mu)
- IGLL1 (immunoglobulin lambda like polypeptide 1)
- IKBKB (inhibitor of nuclear factor kappa B kinase subunit beta)
- IL2RG (interleukin 2 receptor subunit gamma)
- LRRC8A (leucine rich repeat containing 8 VRAC subunit A)
- PIK3R1 (phosphoinositide-3-kinase regulatory subunit 1)
- RFX5 (regulatory factor X5)
- RFXANK (regulatory factor X associated ankyrin containing protein)
- RFXAP (regulatory factor X associated protein)
- SH3KBP1 (SH3 domain containing kinase binding protein 1)
- SLC39A7 (solute carrier family 39 member 7)
- TCF3 (transcription factor 3)
- TCN2 (transcobalamin 2)
- TIMM8A (translocase of inner mitochondrial membrane 8A)
